Organism: Macaca mulatta
Source: Gene Ontology annotations
Aspect: biological process
Evidence codes: IBA biological aspect of ancestor; IEA electronic annotation

Genes annotated directly (3):
- ABCC5 (ATP binding cassette subfamily C member 5): involved in, IEA
- SLC19A1 (solute carrier family 19 member 1): involved in, IBA; IEA
- SLC46A1 (solute carrier family 46 member 1): involved in, IEA

Further genes annotated to more specific terms (1):
LRP2

GO term: folate transmembrane transport
The process in which a folic acid, or one of its derivatives (dihydrofolate, tetrahydrofolate, methylene-tetrahydrofolate or methyl-tetrahydrofolate) is transported across a membrane.
Identifier: GO:0098838
Parent terms: is a folic acid transport; is a vitamin transmembrane transport; is a carboxylic acid transmembrane transport
Child terms with annotated genes: folate import across plasma membrane (3)
